Structure: Z1.a hermaphrodite
Species: Caenorhabditis elegans
Database: WormBase anatomy annotations
Description: cell, anterior descendent of Z1, in hermaphrodite.
Identifier: WBbt:0007022
Parent terms: is a post-embryonic cell

Genes expressed here (5):
- nhr-25 (Nuclear hormone receptor family member nhr-25): WBPaper00028371
- lin-26 (Transcription factor lin-26): WBPaper00003169
- cye-1 (G1/S-specific cyclin-E): WBPaper00029347
- daf-3 (Smad protein daf-3): WBPaper00002915
- ceh-22 (Homeobox domain-containing protein;Homeobox protein ceh-22): WBPaper00027082
